ZNF586 (zinc finger protein 586)
Homo sapiens, ChEA3, Enrichr query co-occurrence library

Content: the 300 genes that most often appear with the factor in gene lists submitted for enrichment analysis

Co-occurring genes (299):
EGR1 NCOA3 BHLHE40 POLR1B MYC CXCR4 HOOK2 TSC22D3 JUN PMAIP1 HMOX1 NFATC3 DDIT4 FOS EPRS1 INSIG1 GNAS SOAT2 RGS2 KDM5B TRIB1 NR3C1 DNAJB6 MSH6 ST3GAL5
ZFP36 TGFBR2 TIMP2 SMAD3 IER3 SATB1 H2BC21 ABL1 CDKN1A CREB1 RAB31 PIK3C2B HIF1A SSBP2 MAP7 FANCA MACF1 VAV3 NRIP1 MAT2A ICAM1 CHEK1 CDC20 EIF5 KAT6B
GADD45B ZMYM2 TRIB3 KDM3A ETS1 DNMT1 CDC25A HMGCR GATD3 DUSP4 CORO1A CCDC86 ABCC5 BCL2 TIPARP SLC35F2 G3BP1 CDKN1B SOCS2 APBB2 SYNE2 FHL2 IL4R PTPN1 DMTF1
PPARG E2F2 BID HSPA4 FYN ATP11B CENPE FOSL1 ARL4C KLHL21 GFOD1 TBC1D31 CEBPD PIK3CA NUSAP1 HERC6 IQGAP1 MTHFD2 ALDH7A1 FAT1 DNAJB1 ACOT9 PPY KHDC4 S100A4
TCTN1 ANKRD10 H2BC12 EPN2 CEMIP2 SESN1 COQ8A SPEN PKN1 RASA1 PLA2G4A STAT1 ELOVL6 PSRC1 MTF2 CNOT4 KAT6A ZMIZ1 RAI14 EXT1 HSPA1A CNDP2 CCNE2 GADD45A ARPP19
ADO TLK2 PRKCH GMNN C2CD2 KIAA0753 FOXJ3 LRIG1 H2AZ2 POLR1G DMAC2L PMM2 CSNK1A1 CHN1 SMC4 RAB21 STK10 SNX11 GLRX PTK2 MAP4K4 PLK1 KIF14 CCND1 TFDP1
SLC25A4 AURKB JMJD6 SPRED2 RAB27A SLC1A4 CCNA2 UGDH RPS5 CYTH1 APPBP2 LGMN POLR1C RRS1 RNASE7 DHDDS RFC2 PAFAH1B1 ALDOC CERK BAMBI SRC PXDN CYCS MAPK9
TMEM97 PSMB8 RAB11FIP2 CAT CHAC1 PTPRF PSMB10 ITGB5 KIF20A PTPRC ATF6 CFLAR CTNND1 SQOR MBOAT7 JADE2 VGLL4 SNX13 CXCL2 GPER1 EDEM1 NUCB2 CYB561 BZW2 PTK2B
CBLB AKAP8L TCERG1 C5 NPEPL1 SLC25A15 GOLT1B HOXA5 POLR2I AARS1 PLEKHM1 EDN1 SYK IFNAR1 MAPKAPK5 RTN2 NFKBIB HDGFL3 SMC1A PACSIN3 TES TSPAN4 IKBKB CD40 NUP62
TIAM1 CD58 CASP10 TRAF3 TXNRD1 CRK PYGL CARMIL1 CAMSAP2 MYL9 DFFA ATP2C1 ADAM10 CRKL CASP7 TCEA2 CLSTN1 TBX2 TP53 TFAP2A ARHGEF12 MVP CTNNAL1 CEBPA TARBP1
SUPV3L1 ATP6V1D GDNF AKAP8 SPTAN1 MYBL2 COLEC11 HADH MEST GATA2 CDH15 LOXL1 P4HTM PKIG SLC5A6 TENT4A MBTPS1 CSRP1 RPIA PTPN6 FKBP4 MAPKAPK3 PDLIM1 SMNDC1 LYPLA1
CAB39 DHRS7 BMP4 PCK2 RRP1B GNAI1 DDX42 RAC2 DFFB CHEK2 FZD1 HEATR1 HTRA1 DYNLT3 UBQLN2 NLRP4 CDK2 GNAI2 IKBKE PARP1 HOXA10 ALAS1 TMED10 USP14
